# glomerulosclerosis

Organism: Mus musculus (genes given as human orthologs)
Source: Harmonizome dataset MPO Gene-Phenotype Associations
Set type: phenotype
Association: gene-phenotype associations from phenotyping studies of knockout mice
Measurement: association by various assays depending on phenotype

A glomerulonephritis that is characterized by hardening of the glomerulus in the kidney. (Human Disease Ontology, DOID_0050851)

Genes (53):
- ABCA1 (ATP binding cassette subfamily A member 1)
- ACTN4 (actinin alpha 4)
- ADM (adrenomedullin)
- ARHGDIA (Rho GDP dissociation inhibitor alpha)
- BCL2 (BCL2 apoptosis regulator)
- CCNI (cyclin I)
- CCR1 (C-C motif chemokine receptor 1)
- CD151 (CD151 molecule (Raph blood group))
- CD1D (CD1d molecule)
- CD2AP (CD2 associated protein)
- COL4A3 (collagen type IV alpha 3 chain)
- COL4A4 (collagen type IV alpha 4 chain)
- COL4A5 (collagen type IV alpha 5 chain)
- CRIM1 (cysteine rich transmembrane BMP regulator 1)
- DKC1 (dyskerin pseudouridine synthase 1)
- FRAS1 (Fraser extracellular matrix complex subunit 1)
- GAS6 (growth arrest specific 6)
- GLIS2 (GLIS family zinc finger 2)
- GNE (glucosamine (UDP-N-acetyl)-2-epimerase/N-acetylmannosamine kinase)
- GOLM1 (golgi membrane protein 1)
- GRM1 (glutamate metabotropic receptor 1)
- HMOX1 (heme oxygenase 1)
- HPRT1 (hypoxanthine phosphoribosyltransferase 1)
- INS (insulin)
- ITGA1 (integrin subunit alpha 1)
- LCAT (lecithin-cholesterol acyltransferase)
- LEP (leptin)
- LEPR (leptin receptor)
- LYN (LYN proto-oncogene, Src family tyrosine kinase)
- MPV17 (mitochondrial inner membrane protein MPV17)
- MTSS1 (MTSS I-BAR domain containing 1)
- MYH9 (myosin heavy chain 9)
- MYO1E (myosin IE)
- NFE2L2 (NFE2 like bZIP transcription factor 2)
- NOS3 (nitric oxide synthase 3)
- NPHS2 (NPHS2 stomatin family member, podocin)
- PDGFB (platelet derived growth factor subunit B)
- PDGFRB (platelet derived growth factor receptor beta)
- PDSS2 (decaprenyl diphosphate synthase subunit 2)
- PIK3C2A (phosphatidylinositol-4-phosphate 3-kinase catalytic subunit type 2 alpha)
- PRKDC (protein kinase, DNA-activated, catalytic subunit)
- PTGS2 (prostaglandin-endoperoxide synthase 2)
- REN (renin)
- RET (ret proto-oncogene)
- RRM2B (ribonucleotide reductase regulatory TP53 inducible subunit M2B)
- SCTR (secretin receptor)
- TAL1 (TAL bHLH transcription factor 1, erythroid differentiation factor)
- TK1 (thymidine kinase 1)
- TNFRSF13B (TNF receptor superfamily member 13B)
- TNS1 (tensin 1)
- TRPV1 (transient receptor potential cation channel subfamily V member 1)
- VEGFA (vascular endothelial growth factor A)
- WT1 (WT1 transcription factor)

Link: http://www.informatics.jax.org/searches/Phat.cgi?id=MP:0005264
